Organism: Homo sapiens
Source: Enrichr library DisGeNET
Set type: genes associated with a disease
Resource: https://www.disgenet.org

Genes (85):
ABCA4, ACKR1, ACKR3, ADRA1A, ADRA2B, AFP, APC, APOE, BCL2, BRS3, CASP1, CASP8, CCR8, CD160, CD34, CEACAM5, COL17A1, COL18A1, CSF2, CXCR6, CYP2B6, DST, EDNRA, EPHB1, ERBB2,
EREG, ERVK-11, ERVK-19, ESR1, FKBP4, FOLH1, GNA12, GPR42, HBB, HBE1, HLA-A, HLA-C, ICAM1, IFNB1, IL18, IL2, IL2RA, IL6, KCNH8, KDM1A, LAMC2, LPAR2, LTA, LTBR, MALT1,
MBD2, MBL2, MICB, MIR155, MRGPRF, MYH9, MYLK, NECTIN1, NOD2, PAX5, PCNA, PENK, PPP1R15A, PTEN, PTGS2, RBFOX2, RN7SL263P, SELENBP1, SLC11A1, SSTR4, STAT1, SUMO2, TK1, TNF, TNFRSF14,
TNFRSF6B, TNFSF14, TNFSF15, TP53, TRBV14, URI1, USP7, VEGFA, VRK1, XCR1

Gene set: Herpes NOS
